Organism: Homo sapiens
Source: Harmonizome dataset PFOCR Pathway Figure Associations 2023
Set type: pathway

Genes (7):
- ADSL (adenylosuccinate lyase)
- ATIC (5-aminoimidazole-4-carboxamide ribonucleotide formyltransferase/IMP cyclohydrolase)
- GARS1 (glycyl-tRNA synthetase 1)
- GART (phosphoribosylglycinamide formyltransferase, phosphoribosylglycinamide synthetase, phosphoribosylaminoimidazole synthetase)
- PAICS (phosphoribosylaminoimidazole carboxylase and phosphoribosylaminoimidazolesuccinocarboxamide synthase)
- PFAS (phosphoribosylformylglycinamidine synthase)
- PPAT (phosphoribosyl pyrophosphate amidotransferase)

Gene list: PMC2709066__F1
De novo purine synthesis pathway (Pathway Figure Optical Character Recognition, )
Study: PMC2709066
Link: https://pfocr.wikipathways.org/figures/PMC2709066__F1.html
